# ZNF449 (zinc finger protein 449)

Organism: Homo sapiens
Source: ChEA3 tissue library, heart
Content: genes co-expressed with the factor in samples of this tissue

Co-expressed genes (300):
RBAK, PJA2, BBS10, ZNF12, CMTR2, ELMOD2, SEPSECS, EXOC1, LIG4, CAPN7, MBLAC2, ZFR, MOB1B, MSANTD4, WDR48, SIKE1, FAM8A1, TTC14, MAP3K7, LRRC40, VPS35, SEPTIN10, GOPC, NAPB, VPS54,
MED23, ZDHHC17, TRPC1, EFCAB7, CUL2, NBN, PTAR1, OSBPL9, CPNE3, NEK1, ZHX1, ZNF654, POLR2B, ANKMY2, IPO8, ZMYM5, DNAJC13, ZBTB33, STX7, CLIC4, SKIC3, ATF2, SCAF11, UFL1, OXR1,
IBTK, AP5M1, CFAP418, ZKSCAN8, ETAA1, RNF139, FAM199X, IREB2, AGPS, ABHD13, FHIP2A, IFT88, ZFYVE16, ATP11B, LANCL1, EXOC5, ZNF501, NHLRC3, ZNF770, STXBP3, SF3B1, PDIK1L, AP1AR, PIK3CA, MALT1,
FPGT, CGGBP1, DOP1A, APPBP2, ABRAXAS2, CDK19, TRAPPC6B, DCUN1D4, NARS1, MINDY3, DCAF17, SAMTOR, PIGF, MBTPS2, RNF19A, COG3, ARMCX5, PIBF1, INSIG2, RRAGB, GORAB, WASL, FAN1, IARS2, PIGN,
STT3B, RNF170, COG6, SRP54, ZBTB26, SAXO6, ZC2HC1A, TMEM106B, NAA35, CARNMT1, NADK2, NAPEPLD, GNPDA2, ZBTB6, IPO7, SWT1, WDR5B, ZNF33A, SECISBP2L, ZBED8L, C10orf88, AP3M2, HSDL1, FKTN, ARL14EP,
TMEM263, ARHGAP12, AASDH, ZBTB41, SRBD1, CDC23, RP3-382I10.7, SMIM13, KLHL20, OSBPL8, PKN2, YME1L1, PRPF39, RIMOC1, AZI2, TNKS2, LNPK, LMBR1, TBK1, ITCH, ZNF84, SMAD5, PIK3R4, THAP12, LYSMD3,
CEP57, ERMP1, ZSCAN26, SPATA7, ATG4C, HECTD2, MAPK8, PURB, HCFC2, SOCS4, GPATCH11, ZFP28, PALS1, NPHP3, SNX13, BTBD10, MTNAP1, DIXDC1, AGGF1, RYK, STAG1, DPY19L1, YIPF6, ZNF610, LRPPRC,
ARL6, MIA3, ZNF224, TMEM117, TRIM37, STYX, SLK, OGT, MAP4K3, CCNT2, TRMT11, LRCH1, RPS6KC1, PPP4R3A, ABCA11P, AKAP11, DDX50, ARFGEF1, MANEA, ZNF823, MAP2K4, ZNF510, HBP1, ARMCX3, LTN1,
SLC25A36, DDHD2, ZDHHC13, WDR44, KLHL9, TMEM184C, RSPH3, ARL10, YOD1, NR1D2, RMND1, ZNF155, BTAF1, SEC24B, PRORP, MAP3K2, RBM45, YTHDC2, GUF1, LZIC, AKAP10, ORMDL1, USP32, DCLRE1A, JMY,
KLF12, DHX40, TOMM70, EIF2A, PEX13, DZIP3, CAMSAP2, MBOAT2, TBC1D12, SLC18B1, FCHO2, EFL1, ZNF432, TOP2B, DESI2, CD164, TRNT1, CTD-2021K4.1, PANK3, TLK1, CRNKL1, ASPH, ZSCAN31, TRIM23, CDC27,
WSB1, PPWD1, SLC30A6, MORC3, NUFIP2, SLC25A40, ANO6, KIAA1586, KBTBD2, ZNF329, SUZ12, SCFD1, MAN1A2, BBX, FIG4, GOLIM4, ZKSCAN4, APC, SNX7, C5orf15, ZNF146, BLZF1, NMD3, RBBP9, ACTR8,
STAM2, ZNF594, GSTA4, ESCO1, CTR9, SNX4, THUMPD1, ZBTB1, WDR35, ZNF616, NEDD1, KCTD3, SLC35A1, KIAA1143, ULK2, RBPJ, MARCHF6, DCK, ZW10, TMEM170B, KMT5B, DNAJC18, TASOR, MATCAP2, ZNF615
